Organism: Homo sapiens
Source: TransmiR v3, ChIP-seq

Level 1: binding at a predicted promoter (321):
hsa-let-7c, hsa-mir-10392, hsa-mir-10393, hsa-mir-10394, hsa-mir-10395, hsa-mir-10396a, hsa-mir-10396b, hsa-mir-10397, hsa-mir-10398, hsa-mir-10399, hsa-mir-10400, hsa-mir-10401, hsa-mir-10526, hsa-mir-11401, hsa-mir-1179, hsa-mir-1180, hsa-mir-1184-1, hsa-mir-1184-3, hsa-mir-1199, hsa-mir-1205, hsa-mir-1206, hsa-mir-1207, hsa-mir-12119, hsa-mir-12122, hsa-mir-12124,
hsa-mir-12126, hsa-mir-12127, hsa-mir-12129, hsa-mir-12130, hsa-mir-12132, hsa-mir-12133, hsa-mir-12136, hsa-mir-1234, hsa-mir-1255a, hsa-mir-125b-1, hsa-mir-125b-2, hsa-mir-1260b, hsa-mir-1271, hsa-mir-1284, hsa-mir-1302-10, hsa-mir-1302-2, hsa-mir-1302-3, hsa-mir-1302-8, hsa-mir-1302-9, hsa-mir-132, hsa-mir-141, hsa-mir-144, hsa-mir-146b, hsa-mir-1470, hsa-mir-1537,
hsa-mir-1538, hsa-mir-181c, hsa-mir-181d, hsa-mir-1827, hsa-mir-1843, hsa-mir-190a, hsa-mir-1913, hsa-mir-194-1, hsa-mir-196b, hsa-mir-197, hsa-mir-1972-1, hsa-mir-1972-2, hsa-mir-1976, hsa-mir-198, hsa-mir-199a-2, hsa-mir-200a, hsa-mir-200b, hsa-mir-200c, hsa-mir-203b, hsa-mir-2115, hsa-mir-212, hsa-mir-214, hsa-mir-215, hsa-mir-219a-1, hsa-mir-2276,
hsa-mir-2355, hsa-mir-23a, hsa-mir-23b, hsa-mir-24-1, hsa-mir-24-2, hsa-mir-2467, hsa-mir-27a, hsa-mir-27b, hsa-mir-2861, hsa-mir-29b-2, hsa-mir-29c, hsa-mir-3124, hsa-mir-3143, hsa-mir-3150b, hsa-mir-3159, hsa-mir-3171, hsa-mir-3178, hsa-mir-3180-2, hsa-mir-3183, hsa-mir-3184, hsa-mir-3188, hsa-mir-3190, hsa-mir-3198-1, hsa-mir-3198-2, hsa-mir-3202-1,
hsa-mir-3202-2, hsa-mir-320c-1, hsa-mir-320e, hsa-mir-330, hsa-mir-33b, hsa-mir-3529, hsa-mir-3609, hsa-mir-3648-1, hsa-mir-3648-2, hsa-mir-3649, hsa-mir-3660, hsa-mir-3661, hsa-mir-3666, hsa-mir-3678, hsa-mir-3679, hsa-mir-3686, hsa-mir-3692, hsa-mir-378a, hsa-mir-3908, hsa-mir-3913-1, hsa-mir-3913-2, hsa-mir-3919, hsa-mir-3921, hsa-mir-3925, hsa-mir-3926-2,
hsa-mir-3927, hsa-mir-3928, hsa-mir-3943, hsa-mir-3945, hsa-mir-3960, hsa-mir-422a, hsa-mir-4256, hsa-mir-4276, hsa-mir-4287, hsa-mir-429, hsa-mir-4290, hsa-mir-4298, hsa-mir-4304, hsa-mir-4322, hsa-mir-4325, hsa-mir-4420, hsa-mir-4425, hsa-mir-4433a, hsa-mir-4437, hsa-mir-4439, hsa-mir-4440, hsa-mir-4441, hsa-mir-4442, hsa-mir-4452, hsa-mir-4472-2,
hsa-mir-4476, hsa-mir-4479, hsa-mir-4486, hsa-mir-4496, hsa-mir-4503, hsa-mir-4505, hsa-mir-4507, hsa-mir-4508, hsa-mir-4513, hsa-mir-4514, hsa-mir-4519, hsa-mir-451a, hsa-mir-4520-2, hsa-mir-4522, hsa-mir-4530, hsa-mir-4537, hsa-mir-4538, hsa-mir-4539, hsa-mir-4540, hsa-mir-4632, hsa-mir-4638, hsa-mir-4645, hsa-mir-4648, hsa-mir-4659a, hsa-mir-4659b,
hsa-mir-4660, hsa-mir-4665, hsa-mir-4667, hsa-mir-4669, hsa-mir-4670, hsa-mir-4674, hsa-mir-4678, hsa-mir-4680, hsa-mir-4688, hsa-mir-4690, hsa-mir-4696, hsa-mir-4701, hsa-mir-4710, hsa-mir-4712, hsa-mir-4716, hsa-mir-4722, hsa-mir-4726, hsa-mir-4728, hsa-mir-4732, hsa-mir-4734, hsa-mir-4736, hsa-mir-4737, hsa-mir-4746, hsa-mir-4754, hsa-mir-4757,
hsa-mir-4772, hsa-mir-4784, hsa-mir-4793, hsa-mir-4795, hsa-mir-4796, hsa-mir-4800, hsa-mir-486-1, hsa-mir-492, hsa-mir-5004, hsa-mir-5010, hsa-mir-5087, hsa-mir-5093, hsa-mir-5186, hsa-mir-5188, hsa-mir-5189, hsa-mir-5196, hsa-mir-548at, hsa-mir-548au, hsa-mir-548ay, hsa-mir-548c, hsa-mir-548f-3, hsa-mir-548h-2, hsa-mir-548h-5, hsa-mir-548j, hsa-mir-548t,
hsa-mir-548z, hsa-mir-5584, hsa-mir-564, hsa-mir-568, hsa-mir-5682, hsa-mir-5692c-2, hsa-mir-5693, hsa-mir-5696, hsa-mir-5698, hsa-mir-5700, hsa-mir-5703, hsa-mir-5787, hsa-mir-582, hsa-mir-584, hsa-mir-603, hsa-mir-604, hsa-mir-606, hsa-mir-6073, hsa-mir-6077, hsa-mir-6080, hsa-mir-6081, hsa-mir-6090, hsa-mir-6124, hsa-mir-6129, hsa-mir-6132,
hsa-mir-615, hsa-mir-619, hsa-mir-626, hsa-mir-629, hsa-mir-639, hsa-mir-642a, hsa-mir-646, hsa-mir-649, hsa-mir-6505, hsa-mir-651, hsa-mir-6511a-2, hsa-mir-6513, hsa-mir-6529, hsa-mir-658, hsa-mir-663a, hsa-mir-6716, hsa-mir-6717, hsa-mir-6718, hsa-mir-6724-1, hsa-mir-6724-3, hsa-mir-6724-4, hsa-mir-6730, hsa-mir-6731, hsa-mir-6736, hsa-mir-6737,
hsa-mir-6740, hsa-mir-6762, hsa-mir-6770-2, hsa-mir-6773, hsa-mir-6777, hsa-mir-6794, hsa-mir-6796, hsa-mir-6799, hsa-mir-6810, hsa-mir-6811, hsa-mir-6823, hsa-mir-6829, hsa-mir-6842, hsa-mir-6859-2, hsa-mir-6880, hsa-mir-6883, hsa-mir-6888, hsa-mir-7-2, hsa-mir-7-3, hsa-mir-7107, hsa-mir-7112, hsa-mir-718, hsa-mir-759, hsa-mir-7845, hsa-mir-7846,
hsa-mir-7847, hsa-mir-7973-2, hsa-mir-8055, hsa-mir-8057, hsa-mir-8066, hsa-mir-8075, hsa-mir-8076, hsa-mir-8085, hsa-mir-8089, hsa-mir-9-1, hsa-mir-9-3, hsa-mir-938, hsa-mir-941-1, hsa-mir-941-2, hsa-mir-941-3, hsa-mir-941-4, hsa-mir-941-5, hsa-mir-9898, hsa-mir-9903, hsa-mir-9986, hsa-mir-99a

Level 2: binding at a promoter supported by high-throughput data (533):
hsa-mir-5690, hsa-mir-6869, hsa-mir-6849, hsa-mir-5697, hsa-mir-4765, hsa-mir-6783, hsa-mir-4681, hsa-mir-3680-2, hsa-mir-2909, hsa-mir-4663, hsa-mir-18a, hsa-mir-4714, hsa-mir-562, hsa-mir-424, hsa-mir-6506, hsa-mir-450a-1, hsa-mir-1288, hsa-mir-142, hsa-mir-4769, hsa-mir-7848, hsa-mir-4498, hsa-mir-8072, hsa-mir-5047, hsa-mir-6886, hsa-mir-148b,
hsa-mir-4448, hsa-mir-151a, hsa-mir-6133, hsa-mir-6881, hsa-mir-5582, hsa-mir-6884, hsa-mir-6847, hsa-mir-6802, hsa-mir-6866, hsa-mir-32, hsa-mir-4782, hsa-mir-223, hsa-mir-30e, hsa-mir-107, hsa-mir-4482, hsa-mir-3150a, hsa-mir-616, hsa-mir-4306, hsa-mir-5692b, hsa-mir-3162, hsa-mir-1292, hsa-mir-4672, hsa-mir-6834, hsa-mir-5091, hsa-mir-6839,
hsa-mir-5088, hsa-mir-7851, hsa-mir-5094, hsa-mir-559, hsa-mir-588, hsa-mir-101-2, hsa-mir-940, hsa-mir-3662, hsa-mir-6741, hsa-mir-1287, hsa-mir-320a, hsa-mir-4727, hsa-mir-5006, hsa-mir-3177, hsa-mir-6882, hsa-mir-548s, hsa-mir-4742, hsa-mir-4512, hsa-mir-1909, hsa-mir-621, hsa-mir-4668, hsa-let-7i, hsa-mir-5581, hsa-mir-648, hsa-mir-636,
hsa-mir-597, hsa-mir-638, hsa-mir-6728, hsa-mir-664a, hsa-mir-5193, hsa-mir-7850, hsa-mir-29b-1, hsa-mir-4424, hsa-mir-6779, hsa-mir-4651, hsa-mir-425, hsa-mir-3941, hsa-mir-6733, hsa-mir-581, hsa-mir-542, hsa-mir-6748, hsa-mir-4745, hsa-mir-591, hsa-mir-937, hsa-mir-8077, hsa-mir-1306, hsa-mir-612, hsa-mir-4747, hsa-mir-548n, hsa-mir-627,
hsa-mir-3909, hsa-mir-3605, hsa-mir-186, hsa-mir-943, hsa-mir-4646, hsa-mir-4749, hsa-mir-4470, hsa-mir-6861, hsa-mir-5089, hsa-mir-4504, hsa-mir-6821, hsa-mir-6742, hsa-mir-3680-1, hsa-mir-6837, hsa-mir-3165, hsa-mir-3916, hsa-mir-3136, hsa-mir-3064, hsa-mir-505, hsa-mir-4741, hsa-mir-3655, hsa-mir-6735, hsa-mir-4285, hsa-mir-4774, hsa-mir-558,
hsa-mir-3939, hsa-let-7g, hsa-mir-6857, hsa-mir-3690-1, hsa-mir-4511, hsa-mir-1539, hsa-mir-4258, hsa-mir-1293, hsa-mir-7106, hsa-mir-7-1, hsa-mir-3163, hsa-mir-6125, hsa-mir-3684, hsa-mir-6875, hsa-mir-1236, hsa-mir-643, hsa-mir-1343, hsa-mir-3667, hsa-mir-1278, hsa-mir-6891, hsa-mir-15a, hsa-mir-4804, hsa-mir-939, hsa-mir-4762, hsa-mir-4315-2,
hsa-mir-4467, hsa-mir-4292, hsa-mir-6752, hsa-mir-6827, hsa-mir-4295, hsa-mir-4755, hsa-mir-620, hsa-mir-26a-2, hsa-mir-3122, hsa-mir-6840, hsa-mir-548e, hsa-mir-3614, hsa-mir-1204, hsa-mir-7109, hsa-mir-5009, hsa-mir-3158-1, hsa-mir-548v, hsa-mir-6508, hsa-mir-769, hsa-mir-1322, hsa-mir-6772, hsa-mir-6785, hsa-mir-3134, hsa-mir-3654, hsa-mir-2110,
hsa-mir-6846, hsa-mir-15b, hsa-mir-644a, hsa-mir-550a-2, hsa-mir-614, hsa-mir-6858, hsa-mir-4786, hsa-mir-6856, hsa-mir-6848, hsa-mir-7108, hsa-mir-6766, hsa-mir-92a-1, hsa-mir-93, hsa-mir-6803, hsa-mir-378d-2, hsa-mir-4320, hsa-mir-623, hsa-mir-6819, hsa-mir-586, hsa-mir-659, hsa-mir-548u, hsa-mir-324, hsa-mir-6850, hsa-mir-3922, hsa-mir-5187,
hsa-mir-6854, hsa-mir-4436b-1, hsa-mir-3146, hsa-mir-2278, hsa-mir-3944, hsa-mir-6797, hsa-mir-3128, hsa-mir-1291, hsa-mir-2277, hsa-mir-503, hsa-mir-6844, hsa-mir-6892, hsa-mir-5587, hsa-mir-3153, hsa-mir-6075, hsa-mir-6771, hsa-mir-342, hsa-mir-450b, hsa-mir-6769a, hsa-mir-21, hsa-mir-877, hsa-mir-6838, hsa-mir-548al, hsa-mir-101-1, hsa-mir-544b,
hsa-mir-548ar, hsa-mir-574, hsa-mir-340, hsa-mir-6864, hsa-mir-6738, hsa-mir-6793, hsa-mir-609, hsa-mir-1244-1, hsa-mir-100, hsa-mir-1254-1, hsa-mir-196a-1, hsa-mir-26b, hsa-mir-3657, hsa-mir-4296, hsa-mir-1248, hsa-mir-4457, hsa-mir-3607, hsa-mir-1255b-2, hsa-mir-3926-1, hsa-mir-1289-1, hsa-mir-423, hsa-mir-1281, hsa-mir-6775, hsa-mir-181a-2, hsa-mir-548aa-2,
hsa-mir-7161, hsa-mir-1908, hsa-mir-6878, hsa-mir-4707, hsa-mir-6862-2, hsa-mir-590, hsa-mir-1229, hsa-mir-4721, hsa-mir-3610, hsa-mir-4685, hsa-mir-922, hsa-mir-499a, hsa-mir-3615, hsa-mir-103a-1, hsa-mir-6868, hsa-mir-3138, hsa-mir-361, hsa-mir-664b, hsa-mir-6726, hsa-mir-3135a, hsa-let-7a-1, hsa-mir-6800, hsa-mir-4434, hsa-mir-1303, hsa-mir-4730,
hsa-mir-7111, hsa-mir-1238, hsa-mir-16-1, hsa-mir-19a, hsa-mir-4773-1, hsa-mir-6855, hsa-mir-1226, hsa-mir-6832, hsa-mir-6890, hsa-mir-4653, hsa-mir-3677, hsa-mir-4748, hsa-mir-6768, hsa-mir-4453, hsa-mir-3671, hsa-mir-7705, hsa-mir-671, hsa-mir-6789, hsa-mir-6787, hsa-mir-4771-2, hsa-mir-4750, hsa-mir-1273h, hsa-mir-3658, hsa-mir-4647, hsa-mir-6801,
hsa-mir-3656, hsa-mir-378e, hsa-mir-6755, hsa-mir-4761, hsa-mir-6804, hsa-mir-181a-1, hsa-mir-6776, hsa-mir-1304, hsa-mir-640, hsa-mir-30b, hsa-mir-1307, hsa-mir-4459, hsa-let-7a-2, hsa-mir-6852, hsa-mir-3942, hsa-mir-7976, hsa-mir-933, hsa-mir-593, hsa-mir-3973, hsa-mir-6831, hsa-mir-3611, hsa-mir-98, hsa-mir-1296, hsa-mir-92b, hsa-mir-4444-1,
hsa-mir-6813, hsa-mir-1273c, hsa-mir-4506, hsa-mir-761, hsa-mir-4517, hsa-mir-576, hsa-mir-6780b, hsa-mir-4635, hsa-mir-6859-3, hsa-mir-6502, hsa-mir-7110, hsa-mir-3917, hsa-mir-1183, hsa-mir-4523, hsa-mir-4641, hsa-mir-6781, hsa-mir-484, hsa-mir-191, hsa-mir-301a, hsa-mir-3181, hsa-mir-3160-1, hsa-mir-1256, hsa-mir-6843, hsa-mir-4720, hsa-mir-6512,
hsa-mir-661, hsa-mir-6885, hsa-mir-6889, hsa-mir-25, hsa-mir-3176, hsa-mir-16-2, hsa-mir-28, hsa-mir-1181, hsa-let-7f-1, hsa-mir-578, hsa-mir-6862-1, hsa-mir-4639, hsa-mir-4480, hsa-mir-29a, hsa-mir-548d-1, hsa-mir-148a, hsa-mir-210, hsa-mir-4751, hsa-mir-4449, hsa-mir-579, hsa-mir-22, hsa-mir-1243, hsa-mir-6786, hsa-mir-6877, hsa-mir-6865,
hsa-mir-6515, hsa-mir-6751, hsa-mir-3116-1, hsa-mir-5695, hsa-mir-5001, hsa-mir-3189, hsa-mir-3115, hsa-mir-1825, hsa-mir-181b-2, hsa-mir-4642, hsa-mir-30c-1, hsa-mir-320b-2, hsa-mir-4644, hsa-mir-6859-1, hsa-mir-4781, hsa-mir-4315-1, hsa-mir-4738, hsa-mir-4673, hsa-mir-548aw, hsa-mir-3193, hsa-mir-548a-3, hsa-mir-6079, hsa-mir-31, hsa-mir-6835, hsa-mir-5096,
hsa-mir-3130-2, hsa-mir-1285-1, hsa-mir-103a-2, hsa-mir-548l, hsa-mir-3154, hsa-mir-5702, hsa-mir-942, hsa-mir-548o-2, hsa-mir-6070, hsa-mir-450a-2, hsa-mir-6879, hsa-mir-5706, hsa-mir-8082, hsa-mir-744, hsa-mir-6798, hsa-mir-6816, hsa-mir-1182, hsa-mir-3157, hsa-mir-3651, hsa-mir-628, hsa-mir-613, hsa-mir-5588, hsa-mir-630, hsa-mir-3940, hsa-mir-6743,
hsa-mir-6874, hsa-mir-4753, hsa-mir-548ac, hsa-mir-3653, hsa-mir-3691, hsa-mir-641, hsa-mir-95, hsa-mir-3175, hsa-mir-3121, hsa-mir-4706, hsa-mir-632, hsa-mir-6808, hsa-mir-6826, hsa-mir-1914, hsa-mir-6895, hsa-mir-19b-1, hsa-mir-6893, hsa-mir-1227, hsa-mir-6747, hsa-mir-17, hsa-mir-625, hsa-mir-4435-1, hsa-mir-4515, hsa-mir-30d, hsa-mir-765,
hsa-mir-3618, hsa-mir-20a, hsa-mir-4263, hsa-mir-4435-2, hsa-mir-6812, hsa-mir-561, hsa-mir-6758, hsa-mir-3613, hsa-mir-3620, hsa-mir-1200, hsa-mir-5000, hsa-mir-589, hsa-mir-6894, hsa-mir-454, hsa-mir-3155a, hsa-mir-6806, hsa-mir-6791, hsa-mir-6759, hsa-mir-106b, hsa-mir-5090, hsa-mir-155, hsa-mir-8063, hsa-mir-4657, hsa-mir-550a-1, hsa-mir-6825,
hsa-mir-1302-4, hsa-mir-6501, hsa-let-7d, hsa-mir-4666a, hsa-mir-4999, hsa-mir-6873, hsa-mir-6739, hsa-mir-1302-11, hsa-mir-6807, hsa-mir-762, hsa-mir-4779, hsa-mir-647, hsa-mir-135b, hsa-mir-6790, hsa-mir-4743, hsa-mir-3140, hsa-mir-6824, hsa-mir-4677, hsa-mir-199b, hsa-mir-553, hsa-mir-4676, hsa-mir-6514, hsa-mir-607, hsa-mir-128-1, hsa-mir-6805,
hsa-mir-6516, hsa-mir-6734, hsa-mir-635, hsa-mir-7974, hsa-mir-4500, hsa-mir-33a, hsa-mir-3912, hsa-mir-3192, hsa-mir-4723, hsa-mir-4422, hsa-mir-4518, hsa-mir-6853, hsa-mir-203a, hsa-mir-3652, hsa-mir-181b-1, hsa-mir-548am, hsa-mir-1294, hsa-mir-5585, hsa-mir-555, hsa-mir-491, hsa-mir-4485, hsa-mir-611, hsa-mir-4655, hsa-mir-3173, hsa-mir-4451,
hsa-mir-5194, hsa-mir-1178, hsa-mir-6851, hsa-mir-4744, hsa-let-7f-2, hsa-mir-580, hsa-mir-4658, hsa-mir-140

Transcription factor: CDK8 (cyclin dependent kinase 8)
